# L-threonine transmembrane transporter activity

Organism: Macaca mulatta
Source: Gene Ontology annotations
Aspect: molecular function
Evidence codes: IBA biological aspect of ancestor; IEA electronic annotation

Enables the transfer of L-threonine from one side of a membrane to the other. L-threonine is (2R*,3S*)-2-amino-3-hydroxybutanoic acid.

Genes annotated directly (1):
- SLC1A4 (solute carrier family 1 member 4): enables, IBA; IEA

Identifier: GO:0015195
Parent terms: is a neutral L-amino acid transmembrane transporter activity; is a L-amino acid transmembrane transporter activity
